ZNF264 (zinc finger protein 264)
Homo sapiens, TransmiR v3, ChIP-seq

Level 1: binding at a predicted promoter (5):
hsa-mir-12136, hsa-mir-3976, hsa-mir-4793, hsa-mir-7-3, hsa-mir-7161

Level 2: binding at a promoter supported by high-throughput data (8):
hsa-mir-1253, hsa-mir-33b, hsa-mir-4485, hsa-mir-5001, hsa-mir-548ar, hsa-mir-6777, hsa-mir-6848, hsa-mir-762
